Disease: B-cell lymphoma unclassifiable with features intermediate between classical Hodgkin lymphoma and diffuse large B-cell lymphoma
Species: Homo sapiens
Database: DisGeNET, all sources
UMLS: C1333878
Class: Neoplastic Process

Score below 0.1, mostly text-mined (11):
CD274, MS4A1, TNFRSF8, PAX5, PCNA, RPE65, TP53, UVRAG, TP63, CKAP4, KRT20
